# IL2RA

Organism: Homo sapiens
Source: miEAA, miRTarBase mature

microRNAs (50):
- hsa-miR-122-5p
- hsa-miR-1237-3p
- hsa-miR-1248
- hsa-miR-1267
- hsa-miR-143-5p
- hsa-miR-188-5p
- hsa-miR-2276-5p
- hsa-miR-3124-3p
- hsa-miR-3135b
- hsa-miR-3136-5p
- hsa-miR-3194-3p
- hsa-miR-3652
- hsa-miR-3667-3p
- hsa-miR-367-5p
- hsa-miR-412-3p
- hsa-miR-4287
- hsa-miR-4302
- hsa-miR-4423-5p
- hsa-miR-4430
- hsa-miR-4439
- hsa-miR-4469
- hsa-miR-4513
- hsa-miR-4685-3p
- hsa-miR-4713-5p
- hsa-miR-504-3p
- hsa-miR-5088-3p
- hsa-miR-5691
- hsa-miR-5698
- hsa-miR-629-3p
- hsa-miR-642a-5p
- hsa-miR-6499-3p
- hsa-miR-6501-5p
- hsa-miR-6515-3p
- hsa-miR-6734-3p
- hsa-miR-6754-3p
- hsa-miR-6790-3p
- hsa-miR-6805-3p
- hsa-miR-6808-3p
- hsa-miR-6821-3p
- hsa-miR-6837-3p
- hsa-miR-6855-3p
- hsa-miR-6857-3p
- hsa-miR-6866-3p
- hsa-miR-6867-3p
- hsa-miR-6868-3p
- hsa-miR-6892-3p
- hsa-miR-7113-3p
- hsa-miR-744-3p
- hsa-miR-7973
- hsa-miR-877-3p
